Relations of Homo sapiens UEVLD in curated interaction databases, through Pathway Commons

UEVLD interacts with BIRC2 (IntAct/BioGRID) [PMID 30561431]; CGAS (BioGRID) [PMID 30471916]; DTX3 (IntAct/BioGRID) [PMID 19549727]; ECI2 (BioGRID) [PMID 35831314]; GALM (IntAct) [PMID 19549727]; ISG15 (BioGRID) [PMID 34599178]; LRSAM1 (IntAct/BioGRID) [PMID 19549727]; MORN4 (BioGRID) [PMID 33961781]; NEK4 (IntAct/BioGRID) [PMID 25798074]; PRKN (BioGRID) [PMID 35256949]; RBCK1 (IntAct/BioGRID) [PMID 30561431]; RNF114 (IntAct/BioGRID) [PMID 19549727]; RNF4 (IntAct/BioGRID) [PMID 19549727]; SDF2L1 (IntAct) [PMID 19549727]; SHARPIN (IntAct/BioGRID) [PMID 30561431]; TANK (IntAct/BioGRID) [PMID 30561431]; TNIP1 (IntAct/BioGRID) [PMID 30561431]; TNIP2 (IntAct/BioGRID) [PMID 30561431]; TRADD (IntAct/BioGRID) [PMID 30561431]; TRAF2 (IntAct/BioGRID) [PMID 30561431]; TRAF6 (IntAct/BioGRID) [PMID 19549727]; TRIM67 (BioGRID) [PMID 36215168]; UBC (BioGRID) [PMID 23314748]; WDR59 (IntAct/BioGRID) [PMID 28514442, 33961781].